Organism: Homo sapiens
Source: MSigDB 2026.2.Hs, Human Phenotype Ontology

Members (15):
AP3B1, CASP8, CD40LG, CTPS1, DEF6, GATA2, IKZF2, IL2RA, IL2RB, ITPR3, MAGT1, MAN2B2, RFXAP, UNC119, WAS

Set: HP_INVERTED_CD4_CD8_RATIO
Inverted CD4:CD8 ratio. CD4:CD8 ratio less than 1, measured either as proportion of total CD3+ T cells, or in absolute numbers per microliter. These are usually measured within the TCR alpha/beta positive population. Normally there are relatively more CD4+ than CD8+ T cells. [PMID:29095912]
Exact source: HP:0033222
